Organism: Sus scrofa
Source: Gene Ontology annotations
Aspect: biological process
Evidence codes: IEA electronic annotation

Genes annotated directly (3):
- DHH (desert hedgehog signaling molecule): involved in, IEA
- IHH (Indian hedgehog signaling molecule): involved in, IEA
- SHH (sonic hedgehog signaling molecule): involved in, IEA

GO term: intein-mediated protein splicing
The removal of an internal amino acid sequence (an intein) from a protein during protein maturation; the excision of inteins is precise and the N- and C-terminal exteins are joined by a normal peptide bond. Protein splicing involves 4 nucleophilic displacements by the 3 conserved splice junction residues.
Identifier: GO:0016539
Parent terms: is a protein splicing
